# metanephros (part 8 of 13)

Organism: Mus musculus
Source: Alliance of Genome Resources curated wild-type expression
Aspect: anatomical structure
Further genes annotated only to more specific terms: 915

Genes expressed here, continued:
- Mir204: (TS25, RT-PCR) PMID:21518438; (TS22, RT-PCR) PMID:21518438
- Mir205: (TS26, knock-in reporter) PMID:24116130; (TS26, RT-PCR) PMID:24116130
- Mir205hg: (TS28, RT-PCR) PMID:30982661
- Mir20a: (TS28, RT-PCR) PMID:21660949; (TS23, RT-PCR) PMID:21660949; 1 more
- Mir211: (TS28, RT-PCR) PMID:17597072
- Mir219a-1: (TS28, RT-PCR) PMID:17597072
- Mir219a-2: (TS28, RT-PCR) PMID:17597072
- Mir223hg: (TS24, RT-PCR) PMID:29716997; (TS28, RT-PCR) PMID:29716997; 1 more
- Mir23a: (TS28, RT-PCR) PMID:22771720
- Mir25: (TS28, RT-PCR) PMID:17597072
- Mir291a: (TS23, RNA in situ) PMID:21267068
- Mir291b: (TS23, RNA in situ) PMID:21267068
- Mir3099 (microRNA 3099): (TS28, RT-PCR) PMID:21466694
- Mir30a: (TS25, RT-PCR) PMID:21518438; (TS22, RT-PCR) PMID:21518438
- Mir31: (TS28, RT-PCR) PMID:17597072
- Mir320: (TS28, RT-PCR) PMID:17597072
- Mir322: (TS22, RT-PCR) PMID:27512039; (TS26, RT-PCR) PMID:41213800
- Mir335: (TS28, RT-PCR) PMID:17597072
- Mir344b: (TS28, RT-PCR) PMID:27034842
- Mir344c: (TS28, RT-PCR) PMID:27034842
- Mir351: (TS28, RT-PCR) PMID:20933514; (TS21, RT-PCR) PMID:20933514
- Mir370: (TS23, RT-PCR) PMID:23399934; (TS23, RNA in situ) PMID:23399934
- Mir429: (TS25, RT-PCR) PMID:21518438; (TS22, RT-PCR) PMID:21518438
- Mir484: (TS22, RNA in situ) PMID:27378146
- Mir488: (TS22, RT-PCR) PMID:21518438; (TS25, RT-PCR) PMID:21518438
- Mir503: (TS26, RT-PCR) PMID:41213800; (TS22, RT-PCR) PMID:27512039
- Mir675: (TS28, RT-PCR) PMID:24532688
- Mir7-1: (TS28, RT-PCR) PMID:17597072
- Mir7-2: (TS28, RT-PCR) PMID:17597072
- Mir9-1: (TS28, RT-PCR) PMID:17597072
- Mir9-2: (TS28, RT-PCR) PMID:17597072
- Mir9-2hg: (TS24, RT-PCR) PMID:29716997; (TS28, RT-PCR) PMID:29716997; 3 more
- Mir9-3: (TS28, RT-PCR) PMID:17597072
- Mir92-1: (TS23, RT-PCR) PMID:21660949; (TS28, RT-PCR) PMID:21660949; 2 more
- Mir92-2: (TS28, RT-PCR) PMID:17597072
- Mir96: (TS25, RT-PCR) PMID:21518438; (TS22, RT-PCR) PMID:21518438
- Mirc35hg: (TS28, RT-PCR) PMID:28819115
- Mirc6: (TS28, RT-PCR) PMID:29337408
- Mirg: (TS23, RT-PCR) PMID:22033866; (TS23, RNA in situ) PMID:22033866; 3 more
- Mis18a: (TS28, RT-PCR) PMID:12466854; (TS22, RNA in situ) PMID:14681479
- Mitf: (TS28, RT-PCR)
- Mki67: (TS22, RNA in situ) PMID:14681479; (TS23, immunohistochemistry) PMID:28766996; 4 more
- Mknk1: (TS28, northern) PMID:9155017
- Mknk2: (TS28, northern) PMID:9155017
- Mkrn1: (TS28, northern) PMID:10843807
- Mks1 (MKS transition zone complex subunit 1): (TS23, RNA in situ) PMID:16415886; (TS26, RT-PCR) PMID:20843830
- Mkx: (TS19, RNA in situ) PMID:16408284
- Mlf1: (TS28, western) PMID:15116101
- Mlh1: (TS28, knock-in reporter) PMID:24194600
- Mlkl: (TS28, western) PMID:31519886
- Mllt3: (TS28, RT-PCR) PMID:11439343; (TS28, knock-in reporter) PMID:24194600
- Mllt6 (myeloid/lymphoid or mixed-lineage leukemia; translocated to, 6): (TS28, northern) PMID:12438746; (TS24, knock-in reporter) PMID:21170927; 1 more
- Mlph: (TS28, RT-PCR) PMID:12221080; (TS28, northern) PMID:11504925
- Mlx (MAX-like protein X): (TS28, knock-in reporter) PMID:24194600
- Mlxipl: (TS28, RNA in situ); (TS22, RNA in situ) PMID:14681479; 1 more
- Mlycd: (TS22, RNA in situ) PMID:14681479
- Mmaa: (TS20, RNA in situ) PMID:23022071
- Mmab: (TS20, RNA in situ) PMID:23022071
- Mmd: (TS28, RT-PCR) PMID:18769639
- Mmd2 (monocyte to macrophage differentiation-associated 2): (TS28, northern) PMID:18769639; (TS28, RT-PCR) PMID:18769639
- Mme: (TS28, RT-PCR)
- Mmgt2: (TS28, knock-in reporter) PMID:24194600
- Mmp14: (TS21, northern) PMID:9648071; (TS25, northern) PMID:9648071; 4 more
- Mmp15: (TS22, RNA in situ) PMID:14681479
- Mmp16: (TS28, RT-PCR)
- Mmp17: (TS28, RT-PCR); (TS28, knock-in reporter)
- Mmp19: (TS28, northern) PMID:11092553
- Mmp2: (TS28, northern) PMID:8743942; (TS28, northern) PMID:1373140; 7 more
- Mmp21: (TS24, immunohistochemistry) PMID:14691307; (TS28, RT-PCR) PMID:14691307
- Mmp7: (TS28, RT-PCR) PMID:7579699
- Mmp8: (TS28, knock-in reporter) PMID:24194600; (TS28, RT-PCR) PMID:9727011
- Mmp9: (TS26, RT-PCR) PMID:35159350; (TS22, RT-PCR) PMID:35159350; 5 more
- Mmrn1: (TS23, RNA in situ); (TS27, RT-PCR) PMID:14996434; 3 more
- Mmrn2: (TS27, RT-PCR) PMID:14996434; (TS28, RT-PCR) PMID:14996434
- Mms19: (TS24, RNA in situ) PMID:15226823
- Mmut: (TS20, RNA in situ) PMID:23022071
- Mnat1: (TS28, RT-PCR)
- Mndal: (TS26, RT-PCR) PMID:40247090
- Mns1 (meiosis-specific nuclear structural protein 1): (TS28, RT-PCR)
- Mob2: (TS28, knock-in reporter) PMID:24194600
- Mocs2: (TS28, western) PMID:27138983; (TS28, RT-PCR) PMID:27138983
- Mogat2: (TS23, RNA in situ); (TS26, RT-PCR) PMID:25535286
- Mogs: (TS22, RNA in situ) PMID:14681479
- Mok (MOK protein kinase): (TS28, northern)
- Morc3: (TS28, RT-PCR) PMID:12466854; (TS22, RNA in situ) PMID:12466854
- Morf4l1: (TS24, northern) PMID:15923606; (TS26, western) PMID:15798182; 2 more
- Morf4l2: (TS24, northern) PMID:15923606; (TS28, northern) PMID:15923606; 1 more
- Mos: (TS28, knock-in reporter) PMID:24194600
- Moxd1: (TS28, knock-in reporter) PMID:24194600; (TS23, RNA in situ) PMID:28705898
- Mpc1 (mitochondrial pyruvate carrier 1): (TS28, western) PMID:27176894
- Mpg: (TS28, northern) PMID:11062720; (TS28, northern) PMID:8838797; 1 more
- Mpp2: (TS28, knock-in reporter) PMID:24194600
- Mpp3: (TS26, RNA in situ); (TS28, RNA in situ); 1 more
- Mpv17l2: (TS28, knock-in reporter) PMID:24194600
- Mpzl1: (TS28, knock-in reporter) PMID:24194600; (TS28, RT-PCR) PMID:17440960
- Mpzl2: (TS28, RT-PCR) PMID:29982980; (TS28, knock-in reporter) PMID:24194600; 1 more
- Mras (muscle and microspikes RAS): (TS28, western) PMID:16980617
- Mrc2: (TS28, northern) PMID:8702911
- Mreg: (TS28, northern) PMID:15550542
- Mrfap1: (TS28, northern) PMID:15367658
- Mrgprd: (TS28, knock-in reporter) PMID:24194600
- Mrgpre: (TS28, knock-in reporter) PMID:24194600
- Mrm3: (TS28, knock-in reporter) PMID:24194600
- Mrpl1: (TS28, RT-PCR) PMID:32987154
- Mrpl10: (TS28, RT-PCR) PMID:32987154
- Mrpl11: (TS28, RT-PCR) PMID:32987154
- Mrpl12 (mitochondrial ribosomal protein L12): (TS28, RT-PCR) PMID:32987154
- Mrpl13 (mitochondrial ribosomal protein L13): (TS28, RT-PCR) PMID:32987154
- Mrpl14: (TS28, RT-PCR) PMID:32987154
- Mrpl15: (TS28, RT-PCR) PMID:32987154
- Mrpl16: (TS28, RT-PCR) PMID:32987154
- Mrpl17: (TS28, RT-PCR) PMID:32987154; (TS28, RT-PCR) PMID:37940010
- Mrpl18 (mitochondrial ribosomal protein L18): (TS28, knock-in reporter) PMID:24194600; (TS28, RT-PCR) PMID:32987154
- Mrpl19: (TS28, RT-PCR) PMID:32987154
- Mrpl2: (TS28, RT-PCR) PMID:32987154
- Mrpl20: (TS23, RNA in situ) PMID:21267068; (TS28, RT-PCR) PMID:32987154
- Mrpl21: (TS28, RT-PCR) PMID:32987154
- Mrpl22: (TS28, knock-in reporter) PMID:24194600; (TS28, RT-PCR) PMID:32376682; 1 more
- Mrpl23: (TS27, northern) PMID:9344651; (TS28, northern) PMID:9344651; 4 more
- Mrpl24: (TS28, RT-PCR) PMID:32987154
- Mrpl27: (TS28, RT-PCR) PMID:32987154
- Mrpl28: (TS28, RT-PCR) PMID:32987154
- Mrpl3: (TS28, RT-PCR) PMID:32987154; (TS28, RT-PCR) PMID:32376682
- Mrpl30: (TS28, RT-PCR) PMID:32987154
- Mrpl32 (mitochondrial ribosomal protein L32): (TS28, RT-PCR) PMID:32987154
- Mrpl33: (TS28, knock-in reporter) PMID:24194600; (TS28, RT-PCR) PMID:32987154
- Mrpl34 (mitochondrial ribosomal protein L34): (TS28, RT-PCR) PMID:32987154
- Mrpl35: (TS28, RT-PCR) PMID:32987154
- Mrpl36: (TS28, RT-PCR) PMID:32987154
- Mrpl37: (TS28, RT-PCR) PMID:32987154
- Mrpl38: (TS28, RT-PCR) PMID:32987154
- Mrpl39: (TS28, RT-PCR) PMID:32987154; (TS28, RT-PCR) PMID:12466854
- Mrpl4: (TS28, RT-PCR) PMID:32987154
- Mrpl40: (TS28, RT-PCR) PMID:14614146; (TS28, RT-PCR) PMID:32987154
- Mrpl41: (TS28, RT-PCR) PMID:32987154
- Mrpl42: (TS28, RT-PCR) PMID:32987154
- Mrpl43: (TS28, RT-PCR) PMID:32987154
- Mrpl44: (TS28, RT-PCR) PMID:32376682; (TS28, RT-PCR) PMID:32987154
- Mrpl45: (TS28, RT-PCR) PMID:32987154
- Mrpl46 (mitochondrial ribosomal protein L46): (TS28, RT-PCR) PMID:32987154
- Mrpl47: (TS28, knock-in reporter) PMID:24194600; (TS28, RT-PCR) PMID:32987154
- Mrpl48: (TS28, RT-PCR) PMID:32987154
- Mrpl49: (TS28, RT-PCR) PMID:32987154
- Mrpl50: (TS28, RT-PCR) PMID:32987154
- Mrpl51 (mitochondrial ribosomal protein L51): (TS28, RT-PCR) PMID:32987154; (TS28, knock-in reporter) PMID:24194600
- Mrpl52: (TS28, RT-PCR) PMID:32987154
- Mrpl53: (TS28, RT-PCR) PMID:32987154
- Mrpl54: (TS28, RT-PCR) PMID:32987154
- Mrpl55: (TS28, RT-PCR) PMID:32987154
- Mrpl57: (TS28, RT-PCR) PMID:32987154
- Mrpl58: (TS28, RT-PCR) PMID:32987154; (TS28, knock-in reporter) PMID:24194600
- Mrpl9: (TS28, RT-PCR) PMID:32987154
- Mrps10: (TS28, RT-PCR) PMID:32987154
- Mrps11: (TS28, RT-PCR) PMID:32987154
- Mrps12: (TS28, RT-PCR) PMID:32987154
- Mrps14: (TS28, RT-PCR) PMID:32987154
- Mrps15: (TS28, RT-PCR) PMID:32987154
- Mrps16: (TS28, RT-PCR) PMID:32987154
- Mrps17: (TS28, RT-PCR) PMID:32987154
- Mrps18a: (TS28, RT-PCR) PMID:32987154
- Mrps18b: (TS28, RT-PCR) PMID:32987154
- Mrps18c: (TS28, RT-PCR) PMID:32987154; (TS28, RT-PCR) PMID:32376682; 1 more
- Mrps2: (TS28, RT-PCR) PMID:32987154
- Mrps21: (TS28, RT-PCR) PMID:32987154
- Mrps22: (TS28, RT-PCR) PMID:32376682; (TS28, RT-PCR) PMID:32987154; 1 more
- Mrps23: (TS28, RT-PCR) PMID:32987154; (TS21, RNA in situ)
- Mrps24: (TS28, RT-PCR) PMID:32987154
- Mrps25: (TS28, RT-PCR) PMID:32987154; (TS28, knock-in reporter) PMID:24194600
- Mrps26: (TS28, RT-PCR) PMID:32987154
- Mrps27: (TS28, RT-PCR) PMID:32987154; (TS23, RNA in situ) PMID:21267068
- Mrps28 (mitochondrial ribosomal protein S28): (TS28, RT-PCR) PMID:32987154
- Mrps30: (TS28, RT-PCR) PMID:32987154
- Mrps31: (TS23, RNA in situ) PMID:21267068; (TS28, RT-PCR) PMID:32987154
- Mrps33: (TS28, northern) PMID:10217254; (TS28, RT-PCR) PMID:32987154
- Mrps34: (TS28, RT-PCR) PMID:32987154
- Mrps35: (TS28, RT-PCR) PMID:32987154
- Mrps5: (TS28, RT-PCR) PMID:32987154
- Mrps6: (TS28, RT-PCR) PMID:32987154; (TS28, RT-PCR) PMID:12466854
- Mrps7: (TS28, RT-PCR) PMID:32987154
- Mrps9: (TS28, RT-PCR) PMID:32987154
- Mrtfa: (TS28, northern) PMID:12397177
- Mrtfb: (TS28, northern) PMID:12397177
- Ms4a1: (TS28, RT-PCR)
- Ms4a6b: (TS23, RNA in situ); (TS21, RNA in situ)
- Msc: (TS28, RNase protection) PMID:9767165
- Msh2: (TS27, northern) PMID:8812455
- Msh6: (TS27, northern) PMID:8812455
- Msi2: (TS28, northern) PMID:11588182
- Msln: (TS28, northern) PMID:10733593
- Msmo1: (TS22, RNA in situ) PMID:14681479
- Mst1r: (TS22, RNA in situ) PMID:8545120; (TS28, northern) PMID:8545120
- Mstn: (TS19, RT-PCR) PMID:15342483
- Msto1: (TS22, RNA in situ) PMID:14681479
- Msx1: (TS20, RNA in situ); (TS28, knock-in reporter) PMID:24194600
- Msx2: (TS19, RT-PCR) PMID:22432025; (TS20, RT-PCR) PMID:22432025; 2 more
- mt-Atp6: (TS22, RNA in situ) PMID:14681479
- mt-Atp8: (TS28, western) PMID:9500544
- mt-Co1: (TS28, northern) PMID:11585841; (TS28, northern) PMID:9500544; 1 more
- mt-Co2: (TS28, western) PMID:9500544
- mt-Co3: (TS22, RNA in situ) PMID:14681479
- mt-Nd3: (TS28, RT-PCR)
- mt-Nd5: (TS28, northern) PMID:9500544
- Mt1: (TS28, northern) PMID:16652366; (TS28, RNA in situ); 2 more
- Mta1: (TS20, RT-PCR) PMID:23201013
- Mta2: (TS20, RT-PCR) PMID:23201013
- Mta3: (TS20, RT-PCR) PMID:23201013
- Mtap: (TS22, RNA in situ) PMID:14681479; (TS20, RNA in situ)
- Mtch2: (TS28, knock-in reporter) PMID:24194600; (TS20, RNA in situ)
- Mtcl1: (TS28, RNA in situ); (TS26, RNA in situ)
- Mtcp1: (TS28, RT-PCR); (TS28, RT-PCR) PMID:9285687
- Mterf4 (mitochondrial transcription termination factor 4): (TS23, RNA in situ) PMID:22214595; (TS23, RT-PCR) PMID:22214595; 2 more
- Mtf1: (TS28, knock-in reporter) PMID:24194600
- Mtf2: (TS28, northern) PMID:17266133; (TS22, RNA in situ) PMID:14681479
- Mtfr2 (mitochondrial fission regulator 2): (TS28, RT-PCR) PMID:20568109
- Mthfd1: (TS28, RT-PCR) PMID:24733394; (TS28, knock-in reporter) PMID:24194600; 1 more
- Mthfd1l: (TS28, RT-PCR) PMID:24733394; (TS22, RNA in situ) PMID:14681479
- Mthfd2: (TS28, RT-PCR) PMID:24733394; (TS28, knock-in reporter) PMID:24194600; 1 more
- Mthfd2l (methylenetetrahydrofolate dehydrogenase (NADP+ dependent) 2-like): (TS28, RT-PCR) PMID:24733394; (TS28, knock-in reporter) PMID:24194600
- Mthfsl: (TS28, knock-in reporter) PMID:24194600
- Mtmr1: (TS28, RT-PCR); (TS28, knock-in reporter); 1 more
- Mtmr2: (TS28, RT-PCR); (TS28, knock-in reporter); 1 more
- Mtmr3 (myotubularin related protein 3): (TS28, knock-in reporter) PMID:24194600
- Mtmr7: (TS23, RNA in situ); (TS22, RNA in situ) PMID:14681479
- Mtpn: (TS22, RNA in situ) PMID:14681479
- Mtr: (TS28, RT-PCR) PMID:11158293; (TS28, northern) PMID:11158293
- Mtrr: (TS28, RT-PCR) PMID:17369066; (TS28, western) PMID:17369066
- Mtss1: (TS28, northern) PMID:12482861; (TS25, RNA in situ) PMID:21406566; 2 more
- Mtss2: (TS28, northern) PMID:18413296; (TS28, RNA in situ) PMID:18413296
- Mttp: (TS28, RNase protection) PMID:10553000
- Mtus1: (TS22, RT-PCR) PMID:24288149
- Muc1: (TS26, northern) PMID:1425334; (TS24, northern) PMID:1425334; 3 more
- Muc20 (mucin 20): (TS28, RNA in situ); (TS26, RNA in situ); 1 more
- Mupc: (TS22, RNA in situ) PMID:14681479
- Mvk: (TS22, RNA in situ) PMID:14681479
- Mx1: (TS28, RT-PCR) PMID:12466854
- Mx2: (TS28, RT-PCR) PMID:12466854
- Mxd1: (TS28, northern) PMID:7896882
- Mxi1 (MAX interactor 1, dimerization protein): (TS27, RNase protection) PMID:15467743; (TS28, RT-PCR) PMID:15467743; 2 more
- Myadm: (TS28, northern) PMID:10733104
- Myb (Myb proto-oncogene, transcription factor): (TS22, RNA in situ) PMID:14681479
- Mybbp1a: (TS23, RNA in situ) PMID:21267068; (TS22, RNA in situ) PMID:14681479
- Mybl1: (TS28, northern) PMID:7813437
- Mybl2: (TS28, northern) PMID:8808690
- Mybpc1: (TS23, RNA in situ)
- Myc: (TS24, RNA in situ) PMID:2911736; (TS22, RNA in situ) PMID:2911736; 13 more
- Mycl: (TS28, northern) PMID:2470008; (TS27, northern) PMID:8657155; 2 more
- Mycn: (TS28, northern) PMID:2470008; (TS28, northern) PMID:3840574; 9 more
- Myct1: (TS23, RNA in situ)
- Myg1: (TS28, RT-PCR) PMID:19014353
- Myh1: (TS28, knock-in reporter) PMID:24194600
- Myh10: (TS28, western) PMID:14594953; (TS27, western) PMID:9356462
- Myh11: (TS28, knock-in reporter) PMID:33356387; (TS23, RNA in situ); 4 more
- Myh14: (TS28, RT-PCR) PMID:14594953; (TS28, RT-PCR) PMID:19240025; 1 more
- Myh9: (TS28, western) PMID:14594953; (TS23, RNA in situ) PMID:21267068; 1 more
- Myl6: (TS18, RT-PCR) PMID:9067931; (TS28, RT-PCR); 1 more
- Myl9: (TS23, RNA in situ); (TS21, RNA in situ); 1 more
- Mylip: (TS28, knock-in reporter) PMID:24194600; (TS22, RNA in situ) PMID:14681479
- Mylk: (TS28, RNA in situ) PMID:11121372; (TS28, western) PMID:8764148; 1 more
- Mynn: (TS20, RNA in situ)
- Myo10: (TS20, RNA in situ); (TS28, northern) PMID:10799329
- Myo15a: (TS28, northern) PMID:9603735
- Myo15b: (TS23, RNA in situ)
- Myo16: (TS28, RT-PCR) PMID:16565260
- Myo1f: (TS28, RT-PCR) PMID:15112104
- Myo1h: (TS28, knock-in reporter) PMID:24194600
- Myo3a: (TS28, knock-in reporter) PMID:24194600
- Myo3b (myosin IIIB): (TS28, knock-in reporter) PMID:24194600
- Myo5b: (TS26, RNA in situ)
- Myo7a: (TS25, RNA in situ) PMID:9278160; (TS23, immunohistochemistry) PMID:9278160; 6 more
- Myo7b: (TS28, knock-in reporter) PMID:24194600
- Myoc: (TS28, northern) PMID:10320784
- Myof: (TS28, knock-in reporter) PMID:24194600
- Myom1 (myomesin 1): (TS22, RNA in situ) PMID:14681479
- Myorg: (TS28, knock-in reporter) PMID:24194600
- Mypn: (TS28, RT-PCR) PMID:21441919
- Mypop: (TS28, RT-PCR) PMID:15615774
- Myrip: (TS28, RT-PCR) PMID:12221080
- Mysm1: (TS22, RT-PCR) PMID:21518438
- N4bp3: (TS28, knock-in reporter) PMID:24194600
- Naa10: (TS28, RT-PCR) PMID:34355692; (TS28, western) PMID:34355692
- Naa11: (TS28, RT-PCR) PMID:34355692
- Naa12: (TS28, RT-PCR) PMID:34355692
- Naa15: (TS28, RT-PCR) PMID:34355692; (TS28, northern) PMID:11297529
- Naa50: (TS22, RNA in situ) PMID:14681479
- Naa80 (N(alpha)-acetyltransferase 80, NatH catalytic subunit): (TS28, RT-PCR) PMID:18772348
- Naaladl2 (N-acetylated alpha-linked acidic dipeptidase-like 2): (TS23, RNA in situ) PMID:21267068
- Nabp1: (TS28, RT-PCR) PMID:23459151
- Nabp2: (TS28, knock-in reporter) PMID:24194600; (TS28, RT-PCR) PMID:23459151
- Naca: (TS28, RT-PCR) PMID:25313962
- Nadsyn1: (TS28, knock-in reporter) PMID:24194600
- Nagk: (TS28, knock-in reporter) PMID:24194600; (TS28, northern) PMID:10824116
- Naip1: (TS28, RT-PCR) PMID:11030753; (TS28, RT-PCR); 2 more
- Naip2: (TS28, RT-PCR) PMID:11030753
- Naip4: (TS28, RT-PCR) PMID:11030753
- Naip5: (TS28, RT-PCR) PMID:11030753
- Naip6: (TS28, RT-PCR) PMID:11030753
- Nampt: (TS20, RNA in situ); (TS22, RNA in situ) PMID:14681479; 2 more
- Nanog: (TS28, RT-PCR) PMID:15108323; (TS28, RT-PCR) PMID:16313224; 1 more
- Nanos3: (TS21, RT-PCR) PMID:20174582
- Nap1l1: (TS28, RT-PCR) PMID:24648372; (TS26, RT-PCR) PMID:20843830
- Nap1l4: (TS23, RT-PCR) PMID:9618174
- Napsa: (TS28, RNA in situ) PMID:11575428; (TS28, RNA in situ); 1 more
- Nars1: (TS22, RNA in situ) PMID:14681479
- Nasp (nuclear autoantigenic sperm protein (histone-binding)): (TS23, RNA in situ) PMID:21267068; (TS23, RNA in situ) PMID:28705898
- Nat1: (TS28, knock-in reporter) PMID:24194600
- Nat10: (TS23, RNA in situ) PMID:21267068
- Nat8f1: (TS28, RNA in situ); (TS23, RNA in situ)
- Nat8f2: (TS28, knock-in reporter) PMID:24194600
- Nat8f5: (TS28, knock-in reporter) PMID:24194600
- Nat8l: (TS28, RT-PCR) PMID:21454531
- Nav1: (TS28, northern) PMID:15797708
- Nav2: (TS28, RT-PCR) PMID:32081718; (TS28, RT-PCR) PMID:15158073
- Naxd: (TS27, RT-PCR) PMID:16565260; (TS28, RT-PCR) PMID:16565260; 1 more
- Naxe: (TS28, knock-in reporter) PMID:24194600
- Nbas: (TS24, immunohistochemistry) PMID:29929043
- Nbea: (TS28, RT-PCR) PMID:15071111
- Nbl1: (TS20, RT-PCR) PMID:22114682; (TS19, RT-PCR) PMID:22114682; 2 more
- Nbn: (TS22, RNA in situ) PMID:10915761; (TS28, northern) PMID:10640816; 2 more
- Nbr1: (TS28, knock-in reporter) PMID:24194600
- Ncald: (TS28, knock-in reporter) PMID:24194600
- Ncam1: (TS21, western) PMID:3048972; (TS24, immunohistochemistry) PMID:24550112; 9 more
- Ncam2: (TS24, immunohistochemistry) PMID:24550112; (TS28, RT-PCR) PMID:12466854; 1 more
- Ncapg (non-SMC condensin I complex, subunit G): (TS23, RNA in situ) PMID:28705898; (TS23, RNA in situ) PMID:21267068
- Ncbp2: (TS20, RNA in situ)
- Ncbp3: (TS28, knock-in reporter) PMID:24194600
- Nck1: (TS28, northern) PMID:9737977; (TS28, western) PMID:12808099; 1 more
- Nck2: (TS28, northern) PMID:9737977; (TS28, western) PMID:12808099
- Nckap1: (TS28, RT-PCR) PMID:19015308
- Nckap1l: (TS28, RT-PCR) PMID:19015308
- Ncoa1: (TS28, knock-in reporter) PMID:24194600
- Ncoa2 (nuclear receptor coactivator 2): (TS28, RT-PCR) PMID:19043588; (TS28, northern) PMID:19043588
- Ncoa3: (TS28, knock-in reporter) PMID:24194600; (TS23, RNA in situ) PMID:11087842; 1 more
- Ncoa4: (TS28, western) PMID:20354146; (TS28, RT-PCR) PMID:20354146
- Ncoa5: (TS28, knock-in reporter) PMID:24194600; (TS25, northern) PMID:11113208
- Ncoa6: (TS23, RNA in situ) PMID:10681503; (TS23, RNA in situ) PMID:21267068; 2 more
- Ncoa7: (TS28, knock-in reporter) PMID:24194600; (TS28, RT-PCR) PMID:26668325
- Nde1: (TS28, northern) PMID:11163258; (TS26, northern) PMID:11163258
- Ndel1: (TS22, RNA in situ) PMID:14681479; (TS28, RNA in situ)
- Ndn (necdin, MAGE family member): (TS22, RNA in situ) PMID:14681479
- Ndrg1: (TS28, RT-PCR) PMID:25664690; (TS26, RT-PCR) PMID:25664690; 4 more
- Ndrg2: (TS22, RNA in situ) PMID:14681479; (TS28, western) PMID:16520977
- Ndrg4: (TS28, knock-in reporter) PMID:24194600
- Ndst1: (TS28, RT-PCR) PMID:11087757
- Ndst2: (TS28, RT-PCR) PMID:11087757
- Ndst3: (TS28, RT-PCR) PMID:11087757
- Ndst4: (TS28, RT-PCR) PMID:11087757
- Ndufa1: (TS22, RNA in situ) PMID:14681479
- Ndufa10: (TS22, RNA in situ) PMID:14681479
- Ndufa11: (TS21, RNA in situ)
- Ndufa12: (TS22, RNA in situ) PMID:14681479
- Ndufa13 (NADH:ubiquinone oxidoreductase subunit A13): (TS22, RNA in situ) PMID:14681479
- Ndufa2: (TS22, RNA in situ) PMID:14681479
- Ndufa5: (TS22, RNA in situ) PMID:14681479
- Ndufa6: (TS22, RNA in situ) PMID:14681479
- Ndufa7: (TS28, RT-PCR) PMID:15112104
- Ndufa9: (TS22, RNA in situ) PMID:14681479
- Ndufab1: (TS22, RNA in situ) PMID:14681479
- Ndufaf4: (TS23, RNA in situ) PMID:21267068
- Ndufb10: (TS22, RNA in situ) PMID:14681479
- Ndufb11: (TS28, northern) PMID:16962385
- Ndufb3: (TS22, RNA in situ) PMID:14681479
- Ndufb6: (TS22, RNA in situ) PMID:14681479
- Ndufb7: (TS22, RNA in situ) PMID:14681479
- Ndufb8: (TS22, RNA in situ) PMID:14681479
- Ndufb9: (TS22, RNA in situ) PMID:14681479
- Ndufs1 (NADH:ubiquinone oxidoreductase core subunit S1): (TS28, knock-in reporter) PMID:24194600; (TS22, RNA in situ) PMID:14681479
- Ndufs2: (TS22, RNA in situ) PMID:14681479
- Ndufs3: (TS22, RNA in situ) PMID:14681479
- Ndufs4 (NADH:ubiquinone oxidoreductase core subunit S4): (TS22, RNA in situ) PMID:14681479
- Ndufs5: (TS22, RNA in situ) PMID:14681479
- Ndufs7: (TS22, RNA in situ) PMID:14681479
- Ndufv1: (TS28, knock-in reporter) PMID:24194600; (TS22, RNA in situ) PMID:14681479
- Ndufv3: (TS28, RT-PCR) PMID:12466854; (TS22, RNA in situ) PMID:12466854
- Neat1: (TS28, RNA in situ) PMID:21444682; (TS28, RT-PCR) PMID:21444682; 2 more
- Nebl: (TS28, RT-PCR) PMID:36627242; (TS23, RNA in situ)
- Nedd1: (TS28, northern) PMID:8157664
- Nedd4: (TS28, knock-in reporter) PMID:24194600; (TS22, RNA in situ) PMID:22768111
- Nedd4l: (TS23, RNA in situ) PMID:21267068
- Nedd8: (TS28, western) PMID:15183309; (TS28, northern) PMID:15183309
- Nedd9 (neural precursor cell expressed, developmentally down-regulated gene 9): (TS26, RT-PCR) PMID:40247090
- Nefh: (TS28, RT-PCR)
- Nefl: (TS28, RT-PCR)
- Negr1: (TS26, RNA in situ); (TS28, knock-in reporter) PMID:24194600; 2 more
- Neil1: (TS28, knock-in reporter) PMID:24194600
- Neil3: (TS28, RT-PCR) PMID:19170771
- Nek1 (NIMA (never in mitosis gene a)-related expressed kinase 1): (TS28, western) PMID:25030234
- Nek11: (TS28, knock-in reporter) PMID:24194600
- Nek2: (TS28, knock-in reporter) PMID:24194600
- Nek3: (TS28, northern) PMID:10393247
- Nek6: (TS28, northern) PMID:10964517; (TS22, RNA in situ) PMID:14681479
- Nek7: (TS28, northern) PMID:10964517; (TS22, RNA in situ) PMID:14681479; 1 more
- Nelfa: (TS28, northern) PMID:10409432
- Nemf: (TS28, knock-in reporter) PMID:24194600
- Nenf: (TS28, RT-PCR) PMID:15605373
- Neo1: (TS22, RNA in situ) PMID:14681479; (TS22, immunohistochemistry) PMID:16552762; 2 more
- Nepn: (TS28, RT-PCR) PMID:16990280; (TS28, RT-PCR) PMID:31861348; 1 more
- Nes: (TS28, knock-in reporter) PMID:24194600; (TS28, RNA in situ); 2 more
- Neu4: (TS28, RT-PCR) PMID:19506080
- Neurl1b: (TS28, northern) PMID:17003037
- Neurl2: (TS28, knock-in reporter) PMID:24194600
- Nf1: (TS28, northern) PMID:8314000; (TS28, RT-PCR) PMID:28934393; 2 more
- Nf2: (TS28, RT-PCR) PMID:7981675; (TS23, immunohistochemistry) PMID:8930405; 5 more
- Nfat5: (TS25, immunohistochemistry) PMID:11934689; (TS26, RNA in situ); 3 more
- Nfatc1: (TS28, northern) PMID:9388475; (TS23, RNA in situ) PMID:21267068
- Nfatc3: (TS28, RT-PCR) PMID:15537664; (TS28, knock-in reporter) PMID:24194600
- Nfatc4: (TS23, RNA in situ) PMID:21267068
- Nfe2l2: (TS28, northern) PMID:8943040; (TS28, northern) PMID:7726861; 2 more
- Nfia: (TS21, RT-PCR) PMID:17530927; (TS24, RNA in situ) PMID:17530927; 10 more
- Nfib: (TS28, northern) PMID:9056636
- Nfic: (TS28, northern) PMID:9056636
- Nfil3 (nuclear factor, interleukin 3, regulated): (TS28, knock-in reporter) PMID:24194600; (TS28, RT-PCR) PMID:19995955
- Nfix: (TS28, northern) PMID:9056636; (TS22, RNA in situ) PMID:14681479
- Nfkb1: (TS22, RNA in situ) PMID:14681479
- Nfrkb: (TS22, RNA in situ) PMID:14681479; (TS23, RNA in situ) PMID:21267068
- Nfs1: (TS23, RNA in situ); (TS20, RNA in situ); 1 more
- Nfu1: (TS28, northern) PMID:12915448
- Nfx1: (TS22, RNA in situ) PMID:12047746
- Nfya: (TS28, western) PMID:8157699
- Ngef: (TS28, RT-PCR) PMID:31202927
- Ngf: (TS28, RT-PCR)
- Ngfr: (TS23, RT-PCR) PMID:32988586; (TS28, RT-PCR) PMID:32988586; 10 more
- Ngrn: (TS28, northern) PMID:11118320
- Nherf1: (TS23, RNA in situ) PMID:21267068
- Nhs: (TS27, western) PMID:16357105
- Nhsl1: (TS28, knock-in reporter) PMID:24194600
- Niban1: (TS21, RNA in situ); (TS23, RNA in situ)
- Nid1 (nidogen 1): (TS28, northern) PMID:12243745; (TS27, northern) PMID:7925005; 8 more
- Nid2: (TS28, knock-in reporter) PMID:24194600; (TS20, RNA in situ); 5 more
- Nif3l1: (TS28, northern) PMID:11124544
- Nin: (TS28, knock-in reporter) PMID:24194600
- Nip7: (TS23, RNA in situ) PMID:21267068
- Nipal3: (TS28, northern) PMID:19738379
- Nipsnap1: (TS23, RNA in situ) PMID:21267068
- Nipsnap3b: (TS20, RNA in situ)
- Nisch: (TS28, northern) PMID:11121431; (TS28, knock-in reporter) PMID:24194600
- Nit1 (nitrilase 1): (TS28, immunohistochemistry) PMID:16864578; (TS28, western) PMID:16864578
- Nkain1: (TS23, RNA in situ) PMID:28705898
- Nkain4: (TS22, RNA in situ) PMID:14681479
- Nkd1: (TS23, RNA in situ) PMID:21267068; (TS23, RNA in situ) PMID:28705898; 1 more
- Nkx2-1: (TS22, RNA in situ) PMID:14681479
- Nkx2-3: (TS22, RT-PCR) PMID:30089653
- Nkx2-4: (TS22, RNA in situ) PMID:14681479
- Nkx2-5: (TS21, RNA in situ) PMID:41155247
- Nkx3-1: (TS23, RNA in situ)
- Nle1 (notchless homolog 1): (TS28, RT-PCR) PMID:12383505; (TS28, northern) PMID:16611995
- Nlk: (TS28, northern) PMID:9448268
- Nlrp4f: (TS28, RT-PCR) PMID:31575650
- Nmb: (TS28, knock-in reporter) PMID:24194600
- Nme1: (TS28, northern) PMID:12383506; (TS28, northern) PMID:10452942; 2 more
- Nme2: (TS28, knock-in reporter) PMID:24194600; (TS22, RNA in situ) PMID:14681479; 3 more
- Nme3: (TS28, northern) PMID:12383506
- Nme4: (TS28, RT-PCR) PMID:24587121; (TS28, northern) PMID:12383506; 1 more
- Nme6: (TS22, RNA in situ) PMID:14681479; (TS28, knock-in reporter) PMID:24194600
- Nme7: (TS23, RNA in situ) PMID:21267068; (TS22, RNA in situ) PMID:14681479
- Nmnat1: (TS26, RT-PCR) PMID:23082226
- Nmnat2: (TS26, RT-PCR) PMID:23082226
- Nmnat3: (TS22, RNA in situ) PMID:14681479; (TS26, RT-PCR) PMID:23082226
- Nmral1 (NmrA-like family domain containing 1): (TS23, RNA in situ) PMID:21267068; (TS28, knock-in reporter) PMID:24194600
- Nmt1: (TS28, knock-in reporter) PMID:15753093; (TS28, northern) PMID:15753093
- Nmt2: (TS28, northern) PMID:15753093
- Nnat: (TS23, RNA in situ) PMID:28705898; (TS28, northern) PMID:7556909
- Nnt (nicotinamide nucleotide transhydrogenase): (TS22, RNA in situ) PMID:14681479
- Noa1: (TS28, northern) PMID:16380119
- Nobox: (TS28, northern) PMID:8855241
- Noc2l: (TS28, RT-PCR) PMID:16322561
- Noc3l: (TS28, RT-PCR) PMID:11146508
- Noc4l: (TS23, RNA in situ) PMID:21267068; (TS28, RT-PCR) PMID:28012024
- Nod1: (TS23, RNA in situ) PMID:10329646
- Nodal: (TS19, RT-PCR) PMID:15342483
- Nol12 (nucleolar protein 12): (TS28, northern) PMID:16430885
- Nol3: (TS28, RT-PCR) PMID:15537664
- Nol4l: (TS28, knock-in reporter) PMID:24194600
- Nol6: (TS28, western) PMID:11895476
- Nop10: (TS28, knock-in reporter) PMID:24194600
- Nop56: (TS24, RNA in situ) PMID:15226823
- Nos1: (TS28, RT-PCR); (TS28, RT-PCR) PMID:15142832; 1 more
- Nos1ap: (TS28, knock-in reporter) PMID:24194600
- Nos2: (TS28, RT-PCR); (TS28, RT-PCR) PMID:15142832
- Nos3: (TS22, RNA in situ) PMID:14681479; (TS28, RT-PCR); 1 more
- Notch1: (TS28, northern) PMID:1426644; (TS20, RT-PCR) PMID:20375015; 8 more
- Notch2: (TS28, RT-PCR); (TS28, RT-PCR) PMID:19020777; 1 more
- Notch3: (TS28, RT-PCR); (TS22, RNA in situ) PMID:14681479; 2 more
- Notch4: (TS28, RT-PCR)
- Nox4 (NADPH oxidase 4): (TS24, RT-PCR) PMID:19005069
- Npas3: (TS24, RNA in situ) PMID:10534623
- Npc1: (TS28, northern) PMID:9211850
- Npdc1: (TS28, northern) PMID:7878019
- Npepps: (TS22, RNA in situ) PMID:14681479
- Npff: (TS28, knock-in reporter) PMID:24194600
- Nphp1: (TS21, RNA in situ); (TS28, knock-in reporter) PMID:24194600; 2 more
- Nphp4: (TS27, RT-PCR) PMID:33737325; (TS23, RT-PCR) PMID:33737325; 2 more
- Nphs1: (TS26, RT-PCR) PMID:26385183; (TS26, RT-PCR) PMID:20843830; 8 more
- Nphs2: (TS26, RNA in situ) PMID:32179912; (TS26, RNA in situ); 5 more
- Npm3: (TS28, knock-in reporter) PMID:24194600; (TS28, northern) PMID:9177783
- Npnt: (TS23, immunohistochemistry) PMID:19944102; (TS22, RT-PCR) PMID:28345658; 8 more
- Npr1: (TS22, RNA in situ) PMID:14681479
- Npr2: (TS22, RNA in situ) PMID:14681479
- Npr3: (TS28, knock-in reporter) PMID:24194600; (TS23, RNA in situ)
- Nprl3: (TS28, northern) PMID:8838797
- Npsr1: (TS28, knock-in reporter) PMID:24194600
- Nptn: (TS28, knock-in reporter) PMID:24194600
- Npy: (TS23, RNA in situ); (TS21, RNA in situ); 1 more
- Npy1r: (TS28, northern) PMID:8530415
- Npy2r: (TS23, RNA in situ)
- Nr0b1 (nuclear receptor subfamily 0, group B, member 1): (TS28, RT-PCR) PMID:8756567
- Nr1d1: (TS28, knock-in reporter) PMID:24194600
- Nr1d2: (TS28, northern) PMID:7838156; (TS28, northern) PMID:9620453; 1 more
- Nr1h3: (TS28, knock-in reporter) PMID:24194600
- Nr1h4: (TS28, RNA in situ); (TS28, RT-PCR) PMID:33737325; 2 more
- Nr1i2: (TS28, northern) PMID:9489701
- Nr1i3 (nuclear receptor subfamily 1, group I, member 3): (TS25, RT-PCR) PMID:16971476
- Nr2c1: (TS22, RNA in situ) PMID:8626614; (TS24, RNA in situ) PMID:8626614; 1 more
- Nr2c2: (TS28, RT-PCR); (TS28, knock-in reporter) PMID:24194600; 1 more
- Nr2f1: (TS22, RNA in situ) PMID:7708064; (TS22, RNA in situ) PMID:7947324; 1 more
- Nr2f1os: (TS21, RNA in situ)
- Nr2f2: (TS21, RNA in situ); (TS23, RNA in situ) PMID:7626501; 5 more
- Nr2f6: (TS22, RNA in situ) PMID:14681479; (TS22, RNA in situ) PMID:16123981
- Nr3c1: (TS28, western) PMID:9843504; (TS26, western) PMID:40247090; 4 more
- Nr3c2: (TS26, RT-PCR) PMID:20843830
- Nr4a1: (TS28, northern) PMID:1491694
- Nr4a2: (TS28, RT-PCR) PMID:18784308
- Nr4a3: (TS28, RT-PCR) PMID:10701778; (TS28, northern) PMID:10701778
- Nr5a1: (TS28, RT-PCR) PMID:18325326
- Nr6a1: (TS28, RT-PCR) PMID:19164181; (TS28, knock-in reporter) PMID:19164181; 1 more
- Nrarp: (TS23, RNA in situ) PMID:21267068; (TS28, northern) PMID:11783997
- Nras: (TS26, RT-PCR) PMID:27775065; (TS21, RT-PCR) PMID:28117393; 5 more
- Nrbp2: (TS28, knock-in reporter) PMID:24194600
- Nrcam: (TS28, knock-in reporter) PMID:24194600; (TS22, RNA in situ) PMID:14681479
- Nrdc: (TS28, RT-PCR) PMID:21574244; (TS24, RNA in situ) PMID:9479496
- Nrg1: (TS18, RNA in situ) PMID:8302832
- Nrgn: (TS28, RT-PCR) PMID:20693275
- Nrgnos: (TS28, RT-PCR) PMID:20693275
- Nrip1: (TS23, RNA in situ) PMID:21267068; (TS28, RT-PCR) PMID:12466854; 2 more
- Nrm: (TS26, western) PMID:28600179
- Nrn1: (TS28, RT-PCR) PMID:18265009
- Nrn1l: (TS28, RT-PCR) PMID:18265009; (TS28, knock-in reporter) PMID:24194600
- Nron: (TS28, northern) PMID:16141075

Identifier: EMAPA:17373
Parent terms: is a organ; part of urinary system
Child terms with annotated genes: metanephric mesenchyme (1186); primitive collecting duct (1344); renal pelvis (372); renal cortex (2616); nephrogenic interstitium (152); early nephron (1143); renal calyx (293); renal capsule (71); renal medulla (803); cap mesenchyme (1049); pretubular aggregate (84); renal vesicle (193); comma-shaped body (168); ureteric trunk (1131); nephrogenic zone (1502); s-shaped body (370); capillary loop renal corpuscle (172); renal tubule (779); developing vasculature of metanephros (23); collecting duct (1425); stage IV immature nephron (847); mature nephron (862); renal interstitium (1299); renal capillary (44); renal small blood vessel (97); metanephros epithelium (205); metanephros glomerular epithelium (2); nephron (1231); renal corpuscle (32); metanephros parietal epithelium (45); metanephros visceral epithelium (140); mesenchyme of metanephros (269); renal lymphatic (6)
